Organism: Homo sapiens
Source: Enrichr library Cancer Cell Line Encyclopedia
Set type: genes highly expressed in a cancer cell line relative to other lines
Resource: https://portals.broadinstitute.org/ccle/home

Genes (241):
A2M, ABCA2, ADGRB1, ADGRG2, ADGRL3, AFAP1L2, AFDN, AFDN-DT, AGRN, AHDC1, AJAP1, ALPL, ANGPTL1, APBB3, APOA1, ARHGAP39, ARHGEF17, ATP1A2, ATP1B2, ATP6V1B1, BBOX1, BBS1, BCAM, BCL9, BHLHE41,
BMP7, BMPR1B, BOC, BRSK1, C17orf78, CARNS1, CASTOR3P, CCDC146, CCDC8, CDH6, CDK18, CFAP47, CHODL, CIC, CILP, CLDN16, CLIP3, CNOT4, COL26A1, COL9A2, CP, CPNE4, CRABP1, CRB2, CTF1,
CTXN1, CYP11B2, DAPL1, DIRC3, DMWD, DNAI7, DPEP3, DRC11, DYRK1B, EFNB1, EGFL6, ELMO2, EMX2, EMX2OS, ENO3, ENTREP2, ERBB4, ETFRF1, EYA4, FABP3, FAM107A, FAM171A2, FAM181A, FAM182B, FBXO44,
FGF18, FGFR1OP2, FGFRL1, FOXS1, GAL3ST3, GALNT17, GARNL3, GDPD5, GJA4, GJA8, GNGT1, GPR162, GPR20, GUCY1B2, HHIPL2, HIF3A, HOXD3, HOXD4, HSPG2, IFT140, IL11RA, IMPG2, INTS13, IRF2BP1, ITIH5,
KCNE2, KCNIP1, KCNJ5, KCNK15, KCNMB2, KCNQ1OT1, KIAA0319L, KLHL14, KLK5, KLK7, KLK8, KPNA6, KRAS, LEMD1, LGR5, LGR6, LIX1, LOC100129098, LOC100130502, LOC100505650, LOC100506088, LOC100506622, LOC100507218, LOC100507221, LOC100507563,
LOC158376, LOC339535, LOC647979, LOC653739, LOC90246, LRRN2, LRRTM1, LSMEM1, MAMDC2, MAPK15, MDH1B, MED21, MEIS1, MEOX1, MINK1, MORN5, MSLN, NCDN, NHERF2, NMNAT2, NPR1, NRAD1, NXPH2, NYNRIN, OXGR1,
PAX8, PHACTR4, PILRB, PLEKHG2, PLTP, PLXNA4, PNOC, PPP1R16A, PTGDS, PTGS1, PTH2R, PTPRD, PUF60, PUM1, RAB11B, RAB6B, RAI2, RAPGEF3, RASSF8, RERE, RHEX, RHPN1, RNF180, S100A1, SAP25,
SCUBE1, SEMA6C, SERPINA5, SERPING1, SIAH3, SIX5, SLC1A3, SLC26A7, SLC34A2, SLC6A12, SLIT3, SMIM11, SMPX, SORCS1, SOX17, SOX18, SOX5, SPON1, SPTAN1, SRGAP3, SSBP3, SSC4D, STK38L, SYNGAP1, SYT5,
TBX19, TCF15, TENM4, TGM1, THBS3, TLL2, TM7SF3, TMEM100, TMEM102, TMEM151A, TMOD1, TNNT2, TPPP3, TRARG1, TRIM62, TSC2, TSGA10, TSHZ2, TSPAN18, UBE4B, UBXN11, VAMP2, VANGL2, WBP2NL, WDTC1,
WFDC11, WNT6, WNT7A, WT1, WT1-AS, XKR4, ZBTB46, ZFPM2, ZNF250, ZNF252P-AS1, ZNF300P1, ZNF423, ZNF467, ZNF503, ZNF503-AS2, ZNF646

Set: KURAMOCHI OVARY
